Organism: Sus scrofa
Source: Gene Ontology annotations
Aspect: biological process
Evidence codes: IBA biological aspect of ancestor; IEA electronic annotation

Genes annotated directly: involved in, IEA (5):
- PRKAR1A (protein kinase cAMP-dependent type I regulatory subunit alpha)
- PRKAR1B (protein kinase cAMP-dependent type I regulatory subunit beta)
- PRKAR2A (protein kinase cAMP-dependent type II regulatory subunit alpha)
- PRKAR2B (protein kinase cAMP-dependent type II regulatory subunit beta)
- RAB13 (RAB13, member RAS oncogene family)

Genes annotated directly: involved in, IBA (14):
PDE6C, PDE4B, PDE6A, PDE7B, PDE10A, PDE1A, PDE11A, PDE3A, PDE6B, PDE7A, PDE3B, PDE4A, PDE9A, PDE8B

GO term: negative regulation of cAMP/PKA signal transduction
Any process that stops, prevents or reduces the frequency, rate or extent of cAMP/PKA signal transduction.
Identifier: GO:0141162
Synonyms: negative regulation of cAMP/PKA signaling
Parent terms: is a regulation of cAMP/PKA signal transduction; is a negative regulation of intracellular signal transduction
Regulates: negatively regulates cAMP/PKA signal transduction
